ENC1 (Homo sapiens): relations recorded in curated interaction databases

ENC1 interacts with ACTB (BioGRID) [PMID 15208678]; BACH2 (BioGRID) [PMID 33961781]; CUL1 (IntAct) [PMID 30190310]; CUL3 (IntAct/BioGRID) [PMID 15983046, 21145461, 28514442, 30190310, 33961781, 35120648 and 1 more]; DISC1 (IntAct) [PMID 31413325]; DSCAM (IntAct) [PMID 35914814]; FBXL17 (IntAct/BioGRID) [PMID 30190310]; HNF4A (BIND) [PMID 14988562]; HNRNPL (BioGRID) [PMID 28611215]; HSP90AA1 (BioGRID) [PMID 22939624]; HSP90AB1 (IntAct) [PMID 22939624]; KEAP1 (BioGRID) [PMID 19424503]; KLHL13 (IntAct/BioGRID) [PMID 30190310, 33961781]; KLHL25 (IntAct/BioGRID) [PMID 28514442, 30190310, 33961781]; KLHL26 (IntAct) [PMID 30190310]; KLHL9 (IntAct/BioGRID) [PMID 30190310, 33961781]; NACC1 (BioGRID) [PMID 19121354]; NFE2L2 (BioGRID) [PMID 17875699, 18981988, 20511222]; NUDCD3 (IntAct/BioGRID) [PMID 25036637, 28514442, 33961781]; PLIN5 (IntAct/BioGRID) [PMID 28514442, 33961781]; PPP2R5A (BioGRID) [PMID 33961781]; PSMD10 (BioGRID) [PMID 33961781]; RB1 (BioGRID/HPRD) [PMID 9566959, 16306221]; RBX1 (BioGRID) [PMID 15983046]; SNCA (BioGRID) [PMID 17893145].
ENC1 interacts with SPG11 (IntAct); SQSTM1 (BioGRID) [PMID 26637326]; TGFBR1 (BIND/HPRD) [PMID 15761153].
ENC1 is in a complex with CUL3 (IntAct) [PMID 14681455, 24959344, 29249570, 35580799, 36504893]; RBX1 (IntAct) [PMID 14681455, 24959344, 29249570, 35580799, 36504893].